# macrophage migration

Organism: Homo sapiens
Source: Harmonizome dataset GO Biological Process Annotations 2023
Set type: biological process
Association: gene-biological process associations from curated gene annotations
Measurement: association by literature curation

Genes (13):
- SAA1 (serum amyloid A1)
- KLF5 (KLF transcription factor 5)
- CXCL17 (C-X-C motif chemokine ligand 17)
- CCL3 (C-C motif chemokine ligand 3)
- EDN2 (endothelin 2)
- LGALS3 (galectin 3)
- TAFA4 (TAFA chemokine like family member 4)
- EDNRB (endothelin receptor type B)
- CCR2 (C-C motif chemokine receptor 2)
- CCL5 (C-C motif chemokine ligand 5)
- CCL2 (C-C motif chemokine ligand 2)
- SFTPD (surfactant protein D)
- AZU1 (azurocidin 1)

Link: http://amigo.geneontology.org/amigo/term/GO_1905517
